Organism: Danio rerio
Source: Gene Ontology annotations
Aspect: biological process
Evidence codes: IBA biological aspect of ancestor; IMP mutant phenotype

Genes annotated directly (2):
- havcr1 (hepatitis A virus cellular receptor 1): acts upstream of or within, IMP PMID:24898390
- havcr2 (hepatitis A virus cellular receptor 2): involved in, IBA

Further genes annotated to more specific terms (8):
adgrb1a, scarb1, sema3fb, xkr6a, xkr6b, xkr8.1, xkr8.2, xkr8.4

GO term: apoptotic cell clearance
The recognition and removal of an apoptotic cell by a neighboring cell or by a phagocyte.
Identifier: GO:0043277
Synonyms: apoptotic cell removal; efferocytosis; programmed cell clearance
Parent terms: is a phagocytosis
Child terms with annotated genes: engulfment of apoptotic cell (7); recognition of apoptotic cell (1); neutrophil clearance (1)
